# LOX

Organism: Homo sapiens
Source: miEAA, miRTarBase mature

microRNAs (24):
hsa-miR-122b-5p hsa-miR-1271-5p hsa-miR-142-3p hsa-miR-182-5p hsa-miR-200b-3p hsa-miR-29a-3p hsa-miR-29b-3p hsa-miR-29c-3p hsa-miR-30a-5p hsa-miR-3120-5p hsa-miR-335-5p hsa-miR-4280 hsa-miR-4470 hsa-miR-4517 hsa-miR-4743-3p hsa-miR-511-5p hsa-miR-548e-5p hsa-miR-5583-3p hsa-miR-6830-3p hsa-miR-6888-3p hsa-miR-767-5p hsa-miR-889-3p hsa-miR-9-5p hsa-miR-96-5p
